Mature neuron, Blood
Homo sapiens, CellMarker 2.0

Papers: A missense variant in NDUFA6 confers schizophrenia risk by affecting YY1 binding and NAGA expression. Molecular psychiatry 2021 (PMID 33931730)
Tissue: Blood
Condition: normal

Marker genes (1):
- MAP2 (microtubule associated protein 2): experiment (PMID 33931730)
